MAX MELCELLLINE MM9
Mus musculus (genes given as human orthologs), ChEA3, ENCODE ChIP-seq library

Content: genes bound by the factor in one ENCODE ChIP-seq experiment

Putative targets (1733):
DMAC2, P4HB, CYP20A1, VPS29, ASS1, MFSD1, GGCT, IFNGR1, PTGES3L, MAPK8IP3, PYCR1, RAB14, MCRIP1, UQCC5, MCFD2, SLC38A12, BSG, BIRC6, EGLN2, METTL25B, SLC4A7, NINJ1, PHB1, GFER, SYN1,
VKORC1, NSUN2, REXO2, RPL7L1, NOB1, CS, FBXO10, FLCN, TBL2, B4GALT7, PARP6, NDC80, GNPTG, BBOF1, GRN, SWI5, DHX33, MPND, SLC16A13, EHHADH, P4HA2, KIFC1, NDRG1, POGLUT2, CHCHD1,
CETN3, MDC1, TDRD3, PDXDC1, JMJD8, SECISBP2, PDXK, AGPAT2, FARP2, FN3K, ATIC, USP10, SUMO3, FBXL5, SRSF1, FAM53B, DNAJC27, FKBP1A, RPUSD2, TENT2, HMGB3, IMMT, GEMIN5, TAPBP, TSR2,
MYO19, GLOD4, RBM3, ADIPOR2, PEX6, SLC25A36, SFT2D2, CDC25B, AP1S3, NAXD, FANCB, RELB, BRD3, CRLF3, RBM34, WDR18, RRP9, EHD4, SH3KBP1, AGPAT1, RIOK2, RABEP2, ANKRD9, CCNQP1, ATG10,
RPA1, BANF1, PXT1, RBFA, PLAAT3, TSNAX, PCBD2, IRF9, DUSP12, HERPUD2, BOLA1, ZBTB2, IGBP1, GTF2F2, POR, IRGQ, DHX35, RAB12, PPCDC, OTULIN, ADRM1, ZC3H15, TMEM143, ANKLE1, STK4,
CEP76, EMC6, PPP2R2A, SAPCD1, SPAST, IPPK, USP40, SNRPA, SEPHS2, PLK3, RAB5B, AKAP10, IARS1, DHRS13, CLNS1A, VMA21, NOP2, RPL9, SUMF1, WDR48, UBAC2, MOB3C, NUDT18, RMND5B, SLC17A5,
AZIN1, STOML2, FBXL2, PSMA4, STX6, TAF9, RPLP2, TMEM11, AUH, MRTO4, TMEM147, PTPDC1, SEC31A, PYCR2, MBLAC2, BAK1, VPS26C, AKIP1, CHD1L, METTL2A, DDX55, SELENOK, USP6NL, EID2B, ABCC4,
CENPO, CABYR, TSFM, PLXNA3, GMFB, CDC73, KDM3A, LONP2, AGO3, BMS1, PRDX4, USPL1, KCNQ1OT1, DPH6, HDAC10, SLC25A14, TEFM, TAF8, THOC7, SLC25A10, ERRFI1, SCAMP4, ZC3H12A, GOSR2, CDKL4,
FAM50A, RPL37, RBAK, QSOX2, MTHFD1, GAA, LARS1, VDAC2, SIL1, UBE2C, SUGT1, MSANTD2, SNHG10, TM9SF4, EZR, TRMT5, POLE4, ZBTB42, SLC38A9, TRIM37, MAFF, SCAF11, NRTN, LRRC39, TMEM63B,
TMEM120B, SLC33A2, NACA, NAGLU, TMEM203, NCKAP5L, OTUD3, TOR1B, PGGHG, ZC3H18, WSB1, MTX3, AARS1, WDR25, CST7, SETD3, HINT1, CHAF1B, AKAP8L, MAX, CCDC9, KPNA3, DEPDC7, DERL3, CTDP1,
PGK1, KYAT1, EIF3B, PGRMC2, TFDP2, CMSS1, HEATR5B, PREP, GFPT2, NPAT, MRPL22, COMMD8, SELENOW, UBALD1, SLC10A3, SERAC1, COMT, DMAC2L, VGF, ARHGAP30, OXNAD1, PARP1, CTSL, TSC2, RANGRF,
OBI1, PTPN2, LBR, WDR81, SAC3D1, SPG21, HSPBP1, PMM2, LRBA, THOC1, MRPS17, PTGES2, PIN4, HINFP, RASA2, TCN2, SIAH2, SUCLG1, HOMEZ, RAB24, CFDP1, KIF4A, MTCH1, ARL4D, NEK9,
DCPS, PBXIP1, ADAMTS17, PHF19, UXT, CDCA2, LCLAT1, CATSPER2, USP4, TNFAIP2, RALB, PACC1, OSM, GNPDA1, SLC25A16, ST13, SMYD2, DSCC1, HLF, MUL1, TTC38, WDR3, G6PC3, ATP5MC1, GOLIM4,
ATP8B3, PTPRJ, SLC46A1, XRCC5, SPC24, PSMG2, DDX41, IMP4, CRTC1, MZT1, SGO1, MRPL27, IP6K1, PSMB8, NSMCE2, ATAD3A, PHF6, SPRYD3, HTATSF1, HEATR1, RIPK3, EVPL, GPATCH11, CCNE2, PINX1,
BLOC1S6, ZDHHC17, AMER1, RRP15, DNA2, PARP12, SRFBP1, RAB5A, CECR2, SYNRG, TMEM86A, SLC61A1, MRPL12, MAN2C1, MTMR1, MRPS18A, RAB3IL1, TOM1L2, DNASE1L1, HM13, MLF1, EXOSC2, PDK3, GTPBP1, NDUFB5,
ITPKC, SENP3, GOLGA2, ZNHIT6, KHDRBS1, FANCE, AQP11, SEC11A, EIF1, DCP2, BHLHE40, TFB1M, ATP10D, CYTH3, RPL10, B9D1, CPSF3, PHTF1, MACROD1, ZWINT, SEC61B, TCOF1, USO1, MAK16, SLC35E3,
LYRM9, MYCBP2, CUL4B, CMTR1, WDR55, CDC37, SIKE1, TSN, MRPS35, TADA2B, AXIN1, RPS27A, SRRM2, TTC27, CD22, TEN1, VDAC1, BAX, BFAR, DCTN1, RAD50, HGS, EPHX1, NBEAL2, OGFR,
EMC8, QSOX1, USP20, B3GALNT2, ZPBP2, UBAP2, ADI1, APLP2, PHTF2, WDR38, FBXL20, TAF15, COA8, NOP16, RNMT, CCNY, GORASP1, SERF2, DNPEP, DDX56, ZDHHC3, DNAJC13, DIMT1, POLR3F, ASPSCR1,
SNRNP48, DDX10, GAB2, VPS11, PAQR4, PTPA, PMS2, NUP205, NOC3L, TRIM16, PUS3, GRWD1, MRPS10, ROCK2, EIF1AD, TBK1, PEPD, POMT1, PDRG1, ANKMY2, EDA, WDR75, DDT, RNF157, PCYT1A,
BBS5, CNN2, C1RL, PDXP, NELFE, GALNT1, MTRR, FN3KRP, THAP6, CASP7, TAF4B, RXYLT1, WDR73, ATP23, MDN1, MRS2, NR5A2, WDR70, CDH15, ZDHHC1, MBD3, DDX31, LY6G6F, HNRNPH2, CHTF18,
HBEGF, BIRC5, CKS1B, INTU, NCK2, RGCC, TNFAIP1, CNOT4, KLF10, SRR, CENATAC, ARF4, RNASEH2A, SLC30A7, PIM2, DPP8, FBL, CCDC87, RB1CC1, KCNH4, NSUN3, UPF2, ESPL1, MYL12A, DDX50,
NR1D2, ASXL2, WDR45B, SNX20, MRPS28, BAG5, GPN3, RBM14, KCTD13, GDPD1, KANSL2, NEK4, ENTPD4, NAPA, EIF2B5, SLC7A6OS, MICU2, ODAD4, RAD51, LIG3, FBXO25, MYLIP, GRPEL2, METTL4, ADCK1,
LAS1L, UBQLN1, PTRH1, COQ6, CORO1B, CDK7, SLC29A2, SLC26A2, JADE2, ZBED4, RNF4, ZFP62, SNX21, LSM2, ARHGAP12, GPX4, HNRNPK, MORN2, DENND6A, TNFRSF13C, EARS2, HS6ST1, SLC25A13, RBCK1, RPS28,
NTMT1, MIGA2, SMS, SFXN3, REEP6, GGNBP1, LRRC58, GOLT1B, DPAGT1, GGA3, MOGS, UBAP2L, PRR19, CCNB1, STXBP2, UBE3D, RUSC2, IFT88, PLCG2, CEACAM1, RAB11FIP1, MRPL2, SLC12A7, PTER, KCNH6,
FAM53A, NUDCD2, MYBBP1A, POM121, TNFAIP3, ABCG1, REXO4, CCNO, MFN2, SAFB2, UBXN6, MCM2, DHTKD1, KHK, TIAL1, EMC1, RECQL, ACAT2, MFSD8, DUSP9, PRMT3, NAA30, PSMA7, ATP6V1C1, ATM,
BIN2, ACOT2, THG1L, QTRT2, AIMP1, ATG3, MIF, DCTPP1, ELOVL3, SGF29, PPIB, TDRD5, HMGN2, COQ10B, PGLS, LMAN2, KAT5, HDAC2, FUNDC2, NR4A2, PRDM4, POLR3B, LRPPRC, RRP36, ERO1B,
DHX57, MLX, TNRC6C, REXO1, CRIPT, SLC36A1, HPS1, VWA8, EIF3H, PI4KB, KDM5C, GPR155, PYURF, APBB3, CC2D1B, MIR484, RPL28, SRPRA, POLR2E, SAP30BP, BRDT, LDB1, PTGES3, PPP3CA, TSPYL3,
TRIM25, HACD3, FDXACB1, SHPK, TGFA, RECQL5, ZPBP, MT1A, ZMAT1, LPIN1, BTF3, SERTAD2, CSNK2A1, PAXBP1, LMBRD1, VPS26A, FEZ2, MMP17, DDN, MRPL16, GNB1L, DNAAF5, KRTCAP2, DGAT2, PNPO,
ARID1B, METTL18, MANBAL, TMC6, D2HGDH, ZDHHC14, ZFYVE16, MRPS27, AURKA, MCCC2, NEMP1, PRELID2, FTSJ1, CIAO3, ISYNA1, ANKRD10, RPL13, MRI1, UBA1, UTP23, ACD, INSIG1, ATXN2, MKS1, TSACC,
RARA, GTF2H5, PSMA5, BRAT1, RBM10, ATRX, PGP, FASTKD3, HCN3, AKAP8, PKNOX1, ETV4, MARS2, ARFIP1, CLCN7, DISP2, NKIRAS1, VPS50, CAGE1, GUK1, GOT1, ADK, SLC41A1, AGPAT4, NTPCR,
CRYL1, ASRGL1, MIMS1, TIMM10, MRPS5, GDPGP1, ARHGAP45, CCDC22, OTUD4, PITRM1, UNC119B, HSF1, SERF1A, NDUFB11, RABL6, UQCC2, BATF, DYNLL1, HARBI1, UBA6, PER2, HNRNPAB, CCT8, SELPLG, CCDC61,
CNNM2, EIF2AK2, TMEM107, LMF1, SPCS1, NDFIP1, RDH13, JPX, MRPS9, QTGAL, IGF2R, TCP11, NUP98, COMMD3, RNF185, RMI1, CANX, COPE, ZCCHC7, FRAT2, PKMYT1, LSS, KLHL28, VARS1, AGTRAP,
INTS4, FOXJ3, ALDH1L2, L2HGDH, NFS1, HMGXB4, CALR3, ESRRA, USP31, PARL, PCYOX1, TSR1, TMCO6, VWA1, CHST12, RHEB, PAIP2B, ZXDC, WDR46, SKIC2, PTCD3, MRPS26, TXNRD3, SEC16A, DDX11,
ALG13, ACOX1, NIP7, FAM120A, TUBG1, LTBR, ZDHHC9, GPS2, MEIOB, MAD2L1, TRIOBP, ELOB, MMUT, CBS, NOXO1, RUFY1, NSFL1C, PRKAB2, LPCAT4, EPS15L1, TOP3A, METRN, ST6GALNAC3, PFN2, SPIRE2,
DDX51, EEF1D, NOL6, TBCK, TRMT61B, ALPK1, RAMAC, FUBP3, CHRNB2, PARK7, MON1A, TPP2, GDI2, EXOSC7, MCTS1, ZCCHC9, POGK, SSR4, PABIR2, EEF1A1, ELAC2, SFT2D1, COX6B2, TSLIG3A, LRP11,
CCNG2, GTF2IRD2, ST6GALNAC4, CERS1, ST8SIA4, GLO1, DDX24, BABAM2, SYNCRIP, RFC1, NDUFA11, SNORD55, USP1, ANXA11, WTAP, TTC7A, ARFRP1, FAM78A, HEXA, NAA10, NDUFA7, MRFAP1, NOTCH2, DEK, TRMT10C,
PTRHD1, ECE2, NOL8, TUG1, RPUSD4, SNORA17A, YRDC, SNRNP25, MED21, RAB31, NUDT9, TTF2, RPS6KA2, SELENBP1, THRAP3, CDIP1, MOCOS, RBM38, PSMC3IP, LTV1, NTF4, ATRIP, PEBP1, ARL16, DET1,
LRRC1, PPARA, PSMB4, E2F5, TMBIM1, RPS6KA5, FAF1, HABP4, TSC1, LIMD1, RHEBL1, CENPW, TDP1, BOP1, CNTRL, KIF21B, HBP1, SRF, NUP188, KPNA1, ERGIC1, FAM161B, MRM3, CEP192, MYCBP,
RGS19, RUVBL2, MLXIP, DYNC1H1, SMC2, MAP4K3, MIEN1, SNX18, SNX12, ATP5MG, ELP2, PRAF2, TMEM186, DXO, MED28, LNPK, MTHFR, TVP23B, FEN1, VAV2, AP3M1, LHPP, LEMD2, MAP4K5, AMDHD2,
KDM5B, PBDC1, AIMP2, DNTTIP2, MCOLN1, GPR180, CHAF1A, TMEM179B, MMS19, TARS2, GDF1, PMF1, AP1S1, TMEM42, ERCC6, NDST2, VMA12, SPATA2, ATOSA, RPS11, URGCP, UBR7, SF3B3, YPEL2, COX7A2L,
ULK3, CLPTM1L, JTB, ATP6V0B, MSTO1, RABEP1, POP7, ADORA2B, NDUFA1, RPS6KA4, SLC30A5, SUDS3, HSD17B7, ISG20L2, KHSRP, PIK3AP1, PTCD2, PDIA4, LEKR1, SND1, DCUN1D5, ASIC4, GLA, ATOSB, YIF1A,
HNRNPR, PABPC4, NDOR1, GLT8D1, RSU1, SYP, ATP5MK, TBC1D20, GADD45GIP1, SMYD4, AFG2A, COMMD10, MRPL54, NOA1, GORAB, LINS1, LIAS, ATAD1, ACAA2, CPT2, TOMM34, METTL23, SCAND1, CNPPD1, COPS8,
TMED7, DRG2, NCOA5, TIMM44, IMPDH2, PSMD12, COX4I1, ELK1, ATL1, SGTA, HCCS, TPT1, VARS2, MAGT1, TRAPPC4, SLC25A46, CLEC10A, FADS1, DCAKD, PROKR1, WDR47, ATG14, MAP2K3, PCYT2, PDCD2L,
TLE6, STRAP, PDSS1, NDUFA13, ATF7, DSN1, MIEF2, RPN1, THADA, KAT2A, SLC35A4, UBXN11, BRD9, MEA1, AMIGO1, RAN, TMEM230, PDIA2, PROSER1, GUSB, IKBKG, POLA2, NFYA, XPO5, TTC13,
REST, CCDC43, ARL2, LRRC8A, NUP54, NDUFV3, SWSAP1, INPP5K, HEXD, VPS16, PDP2, ALG2, ACOT13, TPD52L2, LUC7L, ERH, SNX8, PECR, YIPF4, COA5, SACK1G, DUS3L, SNN, SLC35B2, STMN1,
EYA3, TAF1C, MFSD2B, TMEM120A, ROMO1, ICAM2, BCAP29, TRIM11, HID1, POLDIP2, RRN3, ILK, POLR3K, SLC75A1, PIGG, EIF3I, DNAJC8, COA7, CCDC126, APEX1, AEN, TRIP13, POLH, CAPZA2, PSMD1,
KLHDC3, NANS, SRSF11, CGAS, CAD, SS18L1, CEP120, G3BP1, ENTPD5, HARS1, MAPRE1, NIFK, DPH3, ALKBH7, HMGXB3, SLC9A8, CBX5, UNC50, HMOX1, PCGF6, ETF1, TPP1, NEU1, MRPS16, HAT1,
MAPK7, EIF3D, E2F1, RBM4, METTL8, TNPO3, DNAAF19, HARS2, CXCL10, PIP5K1C, TMUB1, SLC35E1, SLC35A2, EIF2B1, HSD17B12, PDPR, DVL2, RNF17, CSE1L, DHX40, AATF, SPRYD4, FAM221A, DUSP7, LEO1,
UBFD1, RASSF1, DEPDC1B, ALDH2, MAN2A1, TRUB1, PRRC2A, IL1B, PDHB, TIMM17B, BTBD8, TFB2M, RUVBL1, SENP5, APRT, MEGF9, BAG6, IPO4, TBC1D24, AP5Z1, ARFGEF2, CBX6, ANAPC11, SLC39A6, USP16,
ARF1, GNL3L, PRXL2A, BCORL1, MAPK8, SCFD2, CCDC167, STX12, POLD2, ABHD16A, CCDC86, SLC25A53, RNF40, ARHGAP26, MRPL30, ZBTB43, PAICS, NAMPT, PNPLA7, GPATCH4, U2SURP, WARS1, NONO, INTS2, PDLIM5,
MKNK1, SNORA78, ATP6AP1, SAP30, SAE1, PHB2, RPLP1, ANKRD37, HTRA2, NUCLEOLIN, HOOK2, NUP93, IFITM2, WDR19, TRPV3, RPL15, LY75, GBA1, SMCHD1, TXLNG, SLC51A, NUFIP1, PEX10, PSEN2, TWNK,
PAK1IP1, SLC52A3, CTSC, PHC1, ITCH, PDIA6, THNSL1, RALGAPA2, BRWD1, ODC1, SLC60A1, RPL13A, PPIL1, HORMAD2, MNS1, TADA1, TRMT1, SF3A2, MIIP, EMG1, PARD6A, ATF6, MCPH1, DPM2, MED27,
PDCD11, CBLL1, RSL1D1, SMC3, RAD9A, IL17RA, SNAI3, CELF6, HIRIP3, DIS3, PPA1, NIT1, RAB6A, SERBP1, VPS33A, C2CD2L, ELOVL1, LHFPL5, NUP85, LZTFL1, FARSB, PDPK1, SCAMP3, THUMPD1, COX10,
LSM7, CLUH, BATF2, RWDD1, LAMTOR4, CXXC1, HCFC1R1, DAXX, EFTUD2, DBT, RASGRP2, COMTD1, SAMM50, TEF, SEPSECS, CENPQ, ATP6V0C, SLC39A14, ARHGDIG, MRPL47, PHF20, DPP7, RRS1, CRLS1, GPSM2,
OSBPL1A, PDZD11, TTC3, HADHB, THOC6, POLR2K, RING1, TRIM44, KCTD5, MRPL9, SLK, RHOBTB2, FTSJ3, RNASEH2B, RPA2, RIOK1, SRSF2, RNF13, MAD2L1BP, NME4, SF3B4, TRIM28, PFDN2, OSGEP, JMJD6,
YWHAE, CCS, ALG8, RNPS1, HSD17B10, COQ2, CCDC57, LIPT2, RABGGTA, MTFMT, CSNK1G3, SLC25A51, CTH, PRDX6, PISD, EID1, ZRANB2, CNOT8, UNKL, GTF2A1, SPSB3, LSM1, SHC1, DDX5, UQCRQ,
MAFG, TBL3, SNX32, OTUB1, PPP4R3A, LONP1, RND1, HEATR3, POLR3A, RPS12, NDUFAF5, UBA52, MAP2K6, ENTPD6, SOAT2, ECSIT, COPS7A, RBSN, MED11, ECD, ZFP82, HDLBP, SLC25A26, ABCA3, GPC4,
DDX46, YTHDF1, ARMC7, B3GALT4, EWSR1, HEMK1, NOS1AP, CHTOP, PRELID1, MGAT2, YIPF2, CLYBL, PSME3, COIL, CUTA, COMMD9, ARMC6, PARP11, RSL24D1, U2AF2, PIGW, ACY1, ILF3, VEGFB, ARV1,
TRA2A, TSR3, ARHGDIA, GMPR2, TMEM201, AFG3L2, NDUFV2, PQBP1, CHID1, NME2, PSMD9, INTS6L, ABCF1, FAM117B, DOK2, PLEKHJ1, EXOSC5, MRPL37, ADAT3, INO80, ATF6B, DCAF11, RASAL2, EXTL2, NUBP2,
CD46, PPAT, DHX16, ANAPC5, OLA1, TRAF4, ASB13, PLIN3, UBL4A, RNH1, SAYSD1, DOHH, TCP1, PRMT7, TBC1D15, PRADC1, SMARCC1, YJU2, DNAJC1, CAND1, POLR1D, MRPL43, LAMP1, FAM120B, USP28,
RANBP3, RPS10, ENPP4, PRRG1, MRPL14, HYLS1, ANXA6, SLC2A6, KLF5, ZBTB9, PRKAG2, RNFT1, NDC1, ERAP1, STARD4, PLA2G6, EIF4ENIF1, SORD, MTMR6, SCRN2, AGTPBP1, TRIM35, GTPBP6, DAND5, TCEAL8,
AURKB, NOL11, VEGFA, CPNE7, EZH1, ZFP64, TUBD1, TMEM234, SLC38A6, SELENOF, TRPC2, TFAM, NTHL1, TDP2, ILKAP, CCDC88C, CLPP, RPP38, ANAPC15, SNHG9, SCO2, CHCHD5, EXOSC10, FAM3A, NCOR2,
MRPL11, DHX29, NUDCD3, GTF2H3, DPP9, RBBP5, LIPE, CLK2, ZNRD2, SDAD1, PAPOLA, RNF126, TXNDC11, NXT2, SH3GL1, SLC25A32, MPDU1, DDX27, RILPL1, COQ8A, SLC25A5, PEX19, ALDH3A2, RPL39, LRR1,
RRP12, RMI2, ATP6V1H, HYOU1, PFAS, TNFSF9, REPS2, CCNF, OGDHL, SNRPC, HS2ST1, POLRMT, AP2M1, GCLM, RPL23A, AACS, FANCF, NAT10, RCL1, EXT2, BTN2A2, PRODH, SUSD1, MCM8, GNL2,
WDR90, HDAC5, SCAF8, UBASH3A, UBE2D1, ADPGK, DPH5, SURF1, ADRA2A, MFSD2A, CTSD, WHR1, PDCD2, CNPY3, BET1, R3HCC1, LETMD1, CCDC159, MARCHF8, SLTM, KLF11, DEF6, JPT2, DCAF17, USP2,
ANAPC13, COG8, ABAT, CNPY2, RGS2, GPHN, MAP1LC3B, TIMM9, P2RX4, SUGP2, RPL30, RAD9B, CARM1, TMEM109, DTWD1, GTF3C4, SPPL2B, AQP8, PXYLP1, LRRC45, SLC7A3, NOCT, TCP11L2, NOC4L, CDK4,
PHOSPHO1, PURB, HNRNPM, HEY2, RASA3, CPSF1, IRAK4, RBM19, RAD51B, CLTC, DAZAP1, CLK4, RBM6, RCBTB1, KTI12, SURF2, RAB43, UTP18, CSTB, DRAP1, MLH3, IVNS1ABP, EME1, PPP1R14B, STYX,
PPFIBP1, TMED1, TRAP1, DPH1, BHLHA15, MMP27, NCAPH, COG7, RPS2, PACS1, MTOR, NEURL2, YARS1, ELP1, BUB1B, PIGF, IRAK1BP1, SLC7A6, NUP155, HIGD2A, C1QBP, ZC3HAV1L, UBE2B, CDK20, UFM1,
DOLK, VMAC, DEPDC1, PWP2, RNF130, TMEM205, MECR, WDR89, PRELID3A, STC2, TUT1, CHKA, EIF4H, LRRC40, ENDOV, TCERG1, CDH24, MIEF1, NUP62, SLC30A6, MSH2, TCAM1P, CDADC1, NFE2L1, NUBP1,
AIFM1, RPL23, VTI1B, FOXK1, PPP1R21, LRTOMT, ALYREF, VMA22
